# Basal cells, NA

Organism: Mus musculus
Source: singleCellBase
Tissue: NA

Markers, PMID 32355025 (3):
- Krt14 (keratin 14)
- Krt5 (keratin 5)
- Trp63 (transformation related protein 63)

Papers: Regenerative potential of prostate luminal cells revealed by single-cell analysis
